# autosomal recessive pyridoxine-refractory sideroblastic anemia 3

Organism: Xenopus tropicalis
Source: Alliance of Genome Resources disease annotations
Evidence codes: IEA electronic annotation

A sideroblastic anemia that is characterized by homozygous or compound heterozygous mutation in the GLRX5 gene on chromosome 14q32.

Associated genes (1):
- glrx5 (glutaredoxin 5): implicated via orthology, IEA based on GLRX5 (Hsa)

Identifier: DOID:0080343
Synonyms: pyridoxine-refractory sideroblastic anemia 3; SIDBA3; sideroblastic anemia-3
Parent terms: is a autosomal recessive disease; is a sideroblastic anemia
